microRNA: mmu-miR-1251-5p
Species: Mus musculus
Database: DIANA-TarBase v9

Targets supported by HITS-CLIP (3):
Snx17, Hsd17b12, Stil
